spinocerebellar ataxia type 41
Homo sapiens, GenCC gene-disease validity submissions

Identifier: MONDO:0014626

Genes (1):
- TRPC3 (transient receptor potential cation channel subfamily C member 3): limited (autosomal dominant, Labcorp Genetics (formerly Invitae)) PMID:25477146 PMID:31475037; supportive (autosomal dominant, Orphanet) PMID:25477146; moderate (autosomal dominant, PanelApp Australia) PMID:19351902 PMID:25477146
